# negative regulation of cartilage development

Organism: Homo sapiens
Source: miEAA, miRPathDB GO Biological process mature

microRNAs (6):
hsa-miR-101-3p hsa-miR-138-5p hsa-miR-140-5p hsa-miR-181a-5p hsa-miR-199a-5p hsa-miR-6740-5p
